Organism: Homo sapiens
Source: Enrichr library lncHUB lncRNA Co-Expression
Set type: genes whose expression correlates most with the named gene across public RNA-seq samples
Resource: https://amp.pharm.mssm.edu/lnchub/

Genes (100):
ACADSB AFDN AFF3 AGR3 ALCAM ANKRD31 ARHGDIB ASAH1 ATRNL1 BAG4 BMPR1B CCDC85A CNKSR3 COMMD3-BMI1 COX6C CPB1 CRNKL1 CYP2A7 DDHD2 DEGS2 DNAJC1 ELP2 ENPP1 ERBB4 ERLIN2
FBXL7 FGF10 FRG1 FSIP1 GABRA1 GABRG2 GASK1B GATA3 GDAP1 GNG13 GPATCH2 H2AJ HDC INSYN2A ITPR2 KCNE4 KCNK2 KCTD3 KITLG KRT40 KRTAP1-4 KRTAP3-3 LARGE1 LYPD6 MAN1A1
MAP10 MBOAT2 MRGPRX2 MRPS30 MS4A2 NDP NOCT NSD3 OTOGL PARP8 PCDH19 PDZRN3 PHF3 PLEKHF2 PLK2 PLPBP PRLR PRSS23 PTPRQ PXDNL RAB11FIP1 RBBP7 REPS2 RIPOR3 SARAF
SFXN1 SFXN2 SIAH2 SIPA1L2 SLC37A2 SPAG17 SPATA17 SREBF1 STC2 SYTL4 TCEAL1 TCEAL3 TCEAL4 TM2D2 TMEM150C TMEM25 TRPS1 UGT2B4 VSTM2A WBP11 XBP1 ZFX ZNF552 ZNF703 ZNRF3

Gene set: LINC00564
